Organism: Mus musculus
Source: miEAA, miRTarBase mature

microRNAs (1):
mmu-miR-9-5p

microRNA set: Ppp1r13b
